RNA 3'-end processing
Homo sapiens, Harmonizome dataset GO Biological Process Annotations 2025

Any process involved in forming the mature 3' end of an RNA molecule. (Gene Ontology, GO_0031123)

Link: http://amigo.geneontology.org/amigo/term/GO:0031123
Set type: biological process
Association: gene-biological process associations from curated gene annotations
Measurement: association by literature curation

Genes (50):
CDC73 COLEC12 CPSF1 CPSF3 CPSF6 CPSF7 CSTF2 CSTF3 ELAC1 ELAC2 ERI1 INTS12 INTS14 INTS2 INTS5 INTS6 INTS6L INTS7 INTS8 INTS9 LEO1 LIN28A LIN28B MBLAC1 MTPAP
NCBP1 NCBP2 NUDT21 PAF1 PAPOLA PNPT1 PTCD1 REXO1 REXO5 RPRD1A RPRD1B RPRD2 SAGE1 SSB SUPV3L1 TENT2 TENT4A TENT4B TOE1 TRNT1 TUT1 TUT4 TUT7 USB1 ZCCHC8
